Organism: Gallus gallus
Source: miEAA, miRBase Seed family mature

microRNAs (1):
- gga-miR-12224-5p

microRNA set: ACAGUGG
